cholangiocarcinoma
Drosophila melanogaster, Alliance of Genome Resources disease annotations

A bile duct adenocarcinoma that has material basis in bile duct epithelial cells.

Identifier: DOID:4947
Synonyms: adult primary cholangiocarcinoma; adult primary cholangiocellular carcinoma; cholangiocarcinomas; Cholangiocellular Carcinoma; cholangiocellular carcinomas; cholangiosarcoma
Parent terms: is a bile duct adenocarcinoma
Child terms with annotated genes: extrahepatic bile duct carcinoma (7); intrahepatic cholangiocarcinoma (17)
Evidence codes: IEA electronic annotation

Associated genes (51):
- sn (singed): marker via orthology, IEA based on FSCN1 (Hsa)
- D (Dichaete): marker via orthology, IEA based on SOX2 (Hsa)
- HDAC6 (Histone deacetylase 6): marker via orthology, IEA based on HDAC6 (Hsa)
- Muc11A (Mucin 11A): marker via orthology, IEA based on MUC1 (Hsa)
- Cyt-c-d (Cytochrome c distal): implicated via orthology, IEA based on CYCS (Hsa)
- CanA-14F (Calcineurin A at 14F): marker via orthology, IEA based on PPP3CA (Hsa)
- Osbp (Oxysterol binding protein): marker via orthology, IEA based on OSBP2 (Hsa)
- E(z) (Enhancer of zeste): implicated via orthology, IEA based on EZH2 (Hsa)
- Tsp (Thrombospondin): marker via orthology, IEA based on THBS1 (Hsa) | implicated via orthology, IEA based on THBS1 (Hsa)
- Raf (Raf oncogene): implicated via orthology, IEA based on BRAF (Hsa), Braf (Rno)
- Cyt-c-p (Cytochrome c proximal): implicated via orthology, IEA based on CYCS (Hsa)
- RASSF8 (Ras association domain family member 8): marker via orthology, IEA based on RASSF8 (Hsa)
- Ugt35C1 (UDP-glycosyltransferase family 35 member C1): marker via orthology, IEA based on UGT1A9 (Hsa)
- mnd (minidiscs): marker via orthology, IEA based on SLC7A5 (Hsa) | implicated via orthology, IEA based on SLC7A5 (Hsa)
- CG30016 (uncharacterized protein): marker via orthology, IEA based on TTR (Hsa)
- AnxB10 (Annexin B10): marker via orthology, IEA based on ANXA8 (Hsa)
- Apc (APC-like): implicated via orthology, IEA based on APC (Hsa)
- RunxA (Runt related A): marker via orthology, IEA based on RUNX3 (Hsa)
- Pp2B-14D (Protein phosphatase 2B at 14D): marker via orthology, IEA based on PPP3CA (Hsa)
- Ndae1 (Na[+]-driven anion exchanger 1): marker via orthology, IEA based on SLC4A4 (Hsa)
- run (runt): marker via orthology, IEA based on RUNX3 (Hsa)
- Pvr (PDGF- and VEGF-receptor related): marker via orthology, IEA based on KIT (Hsa)
- Sox15 (Sox box protein 15): marker via orthology, IEA based on Sox17 (Rno)
- Apc2 (Adenomatous polyposis coli 2): implicated via orthology, IEA based on APC (Hsa)
- Wnt4 (Wnt oncogene analog 4): marker via orthology, IEA based on WNT9A (Hsa)
- Asph (Aspartyl beta-hydroxylase): implicated via orthology, IEA based on ASPH (Hsa)
- agt (O-6-alkylguanine-DNA alkyltransferase): implicated via orthology, IEA based on MGMT (Hsa)
- RunxB (Runt related B): marker via orthology, IEA based on RUNX3 (Hsa)
- Ugt302K1 (UDP-glycosyltransferase family 302 member K1): marker via orthology, IEA based on UGT1A9 (Hsa)
- Nos (Nitric oxide synthase): marker via orthology, IEA based on NOS2 (Hsa)
- MRP (Multidrug-Resistance like Protein 1): implicated via orthology, IEA based on ABCC2 (Hsa)
- Octbeta2R (Octopamine beta2 receptor): marker via orthology, IEA based on ADRB2 (Hsa)
- Ctf4 (Chromosome transmission fidelity 4): implicated via orthology, IEA based on WDHD1 (Hsa)
- Ogg1 (8-oxoguanine DNA glycosylase): implicated via orthology, IEA based on OGG1 (Hsa)
- Galphas (G protein alpha subunit s): implicated via orthology, IEA based on GNAS (Hsa)
- Ser12 (Serine protease 12): marker via orthology, IEA based on PRSS2 (Hsa)
- Atg101 (Autophagy-related 101): marker via orthology, IEA based on ATG101 (Hsa)
- Ugt49B2 (UDP-glycosyltransferase family 49 member B2): marker via orthology, IEA based on UGT1A9 (Hsa)
- Octbeta3R (Octopamine beta3 receptor): marker via orthology, IEA based on ADRB2 (Hsa)
- Muc12Ea (Mucin 12Ea): marker via orthology, IEA based on MUC1 (Hsa)
- Fas2 (Fasciclin 2): marker via orthology, IEA based on NCAM1 (Hsa)
- Cyp1 (Cyclophilin 1): implicated via orthology, IEA based on PPIA (Hsa)
- Try29F (Trypsin 29F): marker via orthology, IEA based on PRSS2 (Hsa)
- CG31954 (uncharacterized protein): marker via orthology, IEA based on PRSS2 (Hsa)
- CG17239 (uncharacterized protein): marker via orthology, IEA based on PRSS2 (Hsa)
- JhI-21 (Juvenile hormone Inducible-21): implicated via orthology, IEA based on SLC7A5 (Hsa) | marker via orthology, IEA based on SLC7A5 (Hsa)
- CG7768 (uncharacterized protein): implicated via orthology, IEA based on PPIA (Hsa)
- Hml (Hemolectin): marker via orthology, IEA based on MUC2 (Hsa), MUC5AC (Hsa), MUC5B (Hsa), MUC6 (Hsa); IEA based on MUC5AC (Hsa)
- N (Notch): marker via orthology, IEA based on NOTCH1 (Hsa)
- CG7560 (uncharacterized protein): implicated via orthology, IEA based on MTHFR (Hsa)
- CG8299 (uncharacterized protein): marker via orthology, IEA based on PRSS2 (Hsa)

Further genes annotated to more specific terms (17):
Atg6 caly emb FoxP Hsp83 Idh Lpt LRP1 lz Med osa pnr polybromo Pten Rac1 Rac2 Ras85D
